oxidoreductase activity, acting on the aldehyde or oxo group of donors, NAD or NADP as acceptor (GO:0016620)
Mus musculus, miEAA, GO Annotations indirect mature

microRNAs (1):
- mmu-miR-149-5p
